Organism: Danio rerio
Source: FishEnrichr library Phenotype GeneRIF Predicted zscore
Set type: genes predicted for the term from their co-expression with genes already linked to it

Genes (76):
tbx5a, tbx20, styxl2, nppa, wwtr1, gapdh, zeb1b, gata4, gata5, notch1b, rbm24a, angptl2b, yap1, rnf207b, tgfb3, lamb1a, lama5, ppp2r3a, foxc1a, mylk3, myf5, efnb2b, bmp10, heg1, mustn1b,
avpr1aa, gas6, lrrc39, tmem88a, nkx2-5, trim63a, fgf3, hspb7, ednraa, smyd1b, nppb, rock2a, itga5, vclb, cdh5, cdon, dtnba, myh10, qkia, mcamb, alcama, wnt2bb, tgfb2, msrb3, trpv4,
popdc2, mef2ca, fzd7a, gata6, flncb, aqp8a.1, cdh2, actc2, tnnt2a, gpib, unc45b, dusp6, kank2, wnt5b, cxcl12b, kcnh6a, ism1, jam3b, hspb11, myo18ab, cmlc1, ephb4b, meox1, plod1a, smad1,
cdx4

Set: atrial cardiac muscle cell differentiation
